Organism: Homo sapiens
Source: Human Phenotype Ontology gene annotations

Genes with this phenotype in their diseases (6):
- DKK1 (dickkopf Wnt signaling pathway inhibitor 1): Arnold-Chiari malformation type I (ORPHA:268882, frequent)
- LMNA (lamin A/C): Emery-Dreifuss muscular dystrophy 2, autosomal dominant (OMIM:181350, 36/41)
- NEK9 (NIMA related kinase 9): NEK9-related lethal skeletal dysplasia (OMIM:617022, 1/3)
- NDE1 (nudE neurodevelopment protein 1): Hydranencephaly (ORPHA:2177, frequent)
- NDUFS3 (NADH:ubiquinone oxidoreductase core subunit S3): mitochondrial complex I deficiency, nuclear type 8 (OMIM:618230, 1/1)
- COL2A1 (collagen type II alpha 1 chain): spondyloepiphyseal dysplasia Stanescu type (OMIM:616583, 2/3)

Phenotype: Stiff neck
A sensation of tightness in the neck when attempting to move it, especially after a period of inactivity. Neck stiffness often involves soreness and difficulty moving the neck, especially when trying to turn the head to the side.
Identifier: HP:0025258
Synonyms: Neck stiffness
Parent terms: is a Joint stiffness; is a Limitation of neck motion
